# positive regulation of gamma-aminobutyric acid secretion

Organism: Rattus norvegicus
Source: Gene Ontology annotations
Aspect: biological process
Evidence codes: IDA direct assay; IMP mutant phenotype; ISO sequence orthology

Any process that activates or increases the frequency, rate or extent of the regulated release of gamma-aminobutyric acid.

Genes annotated directly (7):
- Htr6 (5-hydroxytryptamine receptor 6): involved in, IMP PMID:19660530
- Htr2c (5-hydroxytryptamine receptor 2C): involved in, IMP PMID:17043669
- Slc6a1 (solute carrier family 6 member 1): involved in, IMP PMID:14500747
- Grik1 (glutamate ionotropic receptor kainate type subunit 1): acts upstream of or within, ISO
- Ntsr1 (neurotensin receptor 1): involved in, IMP PMID:15716398
- Trh (thyrotropin releasing hormone): involved in, IDA PMID:16990402
- P2rx7 (purinergic receptor P2X 7): acts upstream of or within, ISO

Identifier: GO:0014054
Synonyms: positive regulation of GABA secretion; up regulation of gamma-aminobutyric acid secretion; up-regulation of gamma-aminobutyric acid secretion; upregulation of gamma-aminobutyric acid secretion
Parent terms: is a regulation of gamma-aminobutyric acid secretion; is a positive regulation of organic acid transport; is a positive regulation of secretion; is a positive regulation of amino acid transport
Regulates: positively regulates gamma-aminobutyric acid secretion
